dopamine neurotransmitter receptor activity, coupled via Gs
Danio rerio, Gene Ontology annotations

Combining with the neurotransmitter dopamine and activating adenylate cyclase via coupling to Gs to initiate a change in cell activity.

Identifier: GO:0001588
Parent terms: is a dopamine neurotransmitter receptor activity
Aspect: molecular function
Evidence codes: IBA biological aspect of ancestor

Genes annotated directly (3):
- drd1a (dopamine receptor D1a): enables, IBA
- drd5b: enables, IBA
- drd7 (dopamine receptor D7): enables, IBA
